Gene set: TG(20:2n6/20:4(5Z,8Z,11Z,14Z)/18:4(6Z,9Z,12Z,15Z))
Species: Homo sapiens
Database: Harmonizome dataset HMDB Metabolites of Enzymes
Link: http://www.hmdb.ca/metabolites/HMDB53518
Set type: metabolite
Association: protein-metabolite associations by manual literature curation
Measurement: association by literature curation

Genes (34):
- MOGAT2 (monoacylglycerol O-acyltransferase 2)
- PNLIPRP1 (pancreatic lipase related protein 1)
- CPT1B (carnitine palmitoyltransferase 1B)
- PNPLA3 (patatin like domain 3, 1-acylglycerol-3-phosphate O-acyltransferase)
- CPT1A (carnitine palmitoyltransferase 1A)
- MGLL (monoglyceride lipase)
- PNLIP (pancreatic lipase)
- LIPA (lipase A, lysosomal acid type)
- APOB (apolipoprotein B)
- MOGAT3 (monoacylglycerol O-acyltransferase 3)
- APOA4 (apolipoprotein A4)
- LIPE (lipase E, hormone sensitive type)
- LPL (lipoprotein lipase)
- PLB1 (phospholipase B1)
- LIPC (lipase C, hepatic type)
- CETP (cholesteryl ester transfer protein)
- LIPG (lipase G, endothelial type)
- P4HB (prolyl 4-hydroxylase subunit beta)
- PNPLA4 (patatin like domain 4, phospholipase and triacylglycerol lipase)
- CD36 (CD36 molecule (CD36 blood group))
- CES1 (carboxylesterase 1)
- LIPF (lipase F, gastric type)
- SLC27A1 (solute carrier family 27 member 1)
- DGAT2 (diacylglycerol O-acyltransferase 2)
- APOE (apolipoprotein E)
- PNLIPRP2 (pancreatic lipase related protein 2 (gene/pseudogene))
- CEL (carboxyl ester lipase)
- MOGAT1 (monoacylglycerol O-acyltransferase 1)
- APOA1 (apolipoprotein A1)
- APOA5 (apolipoprotein A5)
- MTTP (microsomal triglyceride transfer protein)
- DGAT1 (diacylglycerol O-acyltransferase 1)
- CPT2 (carnitine palmitoyltransferase 2)
- APOC3 (apolipoprotein C3)
